# JUND H1HESC HG19

Organism: Homo sapiens
Source: ChEA3, ENCODE ChIP-seq library
Content: genes bound by the factor in one ENCODE ChIP-seq experiment

Putative targets (2202):
SIVA1, ZNF286A, KBTBD6, CLXN, CPE, CCDC28A, YPEL4, SCN2B, RGL2, GPATCH2, COMTD1, DHX33, GLI4, SOCS5, PPDPF, GTF2E2, UBA1, UBOX5, PRKAB2, CC2D1B, AGL, WASHC5, KLC4, TPM2, INTS12,
NDOR1, NAT14, ZNF229, TMEM129, ZNF282, SMPDL3B, MYADM, RABEPK, CCDC7, UTP11, SPATA2, ANO3, MB21D2, TLCD2, FSD1L, EPHA4, BBS10, PRIM2, RANGRF, SLC25A5-AS1, ZC3HAV1, ZNF701, RPL36AL, PDSS1, PLEKHG1,
PRR13, RSRC2, WDR31, NCOA5, KCNJ6, ZNF707, CKLF-CMTM1, TRIAP1, ITGB1BP1, AGO3, UCN, DGCR8, NMNAT1, PPM1F, NDUFAB1, CAMLG, NUP62, TRIP13, NDUFB8, CRB3, HMG20A, TYW1, FAM32A, TTC1, NCAM1,
BACH2, SEC23IP, RSPO2, RAB39A, DHCR24, PANX1, MRPL46, BRIP1, ZNF561, UBE2D1, ZC3H4, PMS2P3, MINK1, TESC, INSIG2, ANP32E, HMGXB4, DHRS13, COQ10B, TRAPPC4, CLEC16A, KIAA1217, RPS15, DNAH12, RPS10,
BBS9, ELP2, RNF125, IQCC, POLR3E, UTP20, SNAPC1, TPK1, BRD9, CCDC13, GEN1, MYPOP, ZSCAN30, ZNF839, JADE2, FOXP1, RAD52, MAP2K3, DENND4B, CNN2, HEXIM1, COMMD6, NHEJ1, TMEM106C, HIPK1,
SNRNP48, ORC3, ISG15, GNPAT, TMEM176B, CDC40, MRPL27, PSMB10, MED18, RBM6, SDC1, SOD2, TVP23B, RTL6, KIF5A, AMDHD2, RPS8, QRICH1, TOP3B, NEK4, NDUFV1, DIP2B, NEK10, STK38L, GOLT1B,
WRNIP1, ATAD1, WDFY1, WDR19, IL1RAP, GADD45B, POLR2J3, AFG3L2, PEX3, TNFRSF11B, RAD18, MPPED2, TAF5, ERF, DHRS1, TMEM63C, NGRN, SELENOW, HNRNPF, BMP4, CDC26, PRKCSH, KLHL4, OSBPL11, PCSK2,
AIFM2, MRPS15, PGGT1B, RHOBTB3, DUSP3, CCT7, HPS1, WDR35, DUSP23, BZW2, LUC7L3, RNF166, LONP2, BHLHE41, GTF3C4, CCNB1, CNTROB, CSNK1G1, IPMK, IL12A, MAN1A1, DIS3L2, PWP2, NSUN6, HAS2-AS1,
REEP3, FOXE3, CNTLN, TCTN3, GBX2, ACY1, SFRP4, ALKBH5, ABITRAM, THBS1, AAGAB, SEC22A, KDM5A, SLC6A17, FOXK2, MSC, OSBPL7, MGAT4B, MIR1538, MELTF-AS1, KCTD9, BSG, SIRT4, TMEM53, MMS22L,
ZKSCAN1, DCAF16, XPO4, TSC1, N4BP2L2, CDR2, RPL3, L3MBTL3, GAPDHS, FAM117B, IER3, PCMT1, PFDN1, TMC6, AKAP9, BSCL2, PCIF1, RPL19P12, EIF2B1, FZD4, RGMB, CATSPER2P1, SRSF6, TTC23L, TACR1,
ZNF746, TLX1NB, FANCC, ASB1, VWCE, HINT3, KHK, SLC39A14, RERG, PNPLA5, DHX8, ZNF69, ULK4, BRCA1, ZFP30, KHDRBS1, MRM2, KLK13, EIF4A2, BAP1, KANSL3, SHC3, TOMM5, FAAH, FCGRT,
SUCLG1, IRS2, ZNF879, PHF23, TRIM14, SLC25A32, RNASEK, RBM25, NOTCH2NLA, NOP14, MBD2, DARS2, CFAP251, TRAPPC2B, WASF2, ZNF23, FER, SPINT1, PER1, RPL22L1, AFG2B, CUL2, STK11IP, RBM48, ADARB2,
GUCY1B1, TJAP1, B4GALNT1, SLC25A27, STEAP1B, ASB8, SLC18A2, NKAPP1, DCP2, COPS7B, H1-10-AS1, NEMP1, INTS3, BPTF, RUNDC3A, ZNF660, WASL, PLEKHM3, RPS28, ISCA1, CKB, RNF43, CRBN, GSTM4, APBB3,
ATP6V1C1, SLC37A4, THUMPD1, CCDC107, GEMIN7, PIPOX, MIR21, BDH2, PARP2, TNKS2, ZNF638, MCRIP1, NXF1, POLR2D, TAF11, TMX4, RBSN, UBE2Z, ABLIM3, CCDC167, ZFAND4, LINS1, RHBDD1, PKIG, XRCC6,
RPS4X, TFIP11, MYL6B, EEF1D, NEDD4, NRN1L, BRK1, SFRP2, TMEM59L, BUD23, EDC4, EIF3G, FAM131A, METTL14, RAB23, VLDLR, WLS, KYAT1, CCT4, UBE4A, SAR1B, BLOC1S4, RAB30, BDP1, JMJD8,
TK1, SYP, DYNC2I1, RNU11, ZSCAN23, USP8, GRHL2, DSCC1, CBX8, CFAP184, PKM, RHOT2, MMP13, TMEM121B, GOLPH3, ZFP36L1, TRIP6, SYT2, BCL2L11, CDH10, CYB5R5, PPIB, EARS2, VTRNA2-1, NOL9,
IFT22, TMBIM1, ABRAXAS2, KDM2A, NIPBL, ODF2, CDCP1, GK5, SNAPC5, PPP2CB, BCKDHB, PPIH, SLC37A2, BIRC6, SNX3, EEF1AKMT2, DVL2, FBXO10, VIRMA, ZBTB4, ZDHHC17, MMP10, VPS29, PUS7, SF3B5,
TIPIN, CCND2, HAUS8, RAB3C, PEX14, CACNB4, MBOAT1, RRM1, U2AF1, CCDC8, RBM39, OPN5, SMS, DGCR6, ZNF594, PIRT, TMED9, RAB7A, PCDHB5, KIF7, PCDHB2, RC3H2, PNCK, SMARCD2, VPS37D,
WDR70, SLC38A7, H2AC20, SEMA7A, TNFRSF12A, STXBP3, ZNF845, METTL23, RPS3, ZCCHC8, COX5A, MTX1, CYTOR, BAHD1, ANKRD27, MCM2, GADD45G, EIF2AK1, OSBPL5, ZNF689, ANAPC13, PCM1, SEMA6A, FARS2, EMX1,
TMED10, ARHGAP33, IRX2, SNORD43, ANAPC16, PLAT, EID2, RASEF, ERBB3, TGIF2, POFUT3, FBF1, DDRGK1, NBEAL1, ZNF763, ICE2, SPIDR, MZT2B, TTC39B, CAV1, DNTTIP1, SNORD114-1, GNAI3, FAT4, ZNF878,
SBNO2, WDR36, TMED5, TRIP11, TBC1D22A, CD68, EFR3A, GNPTG, PSMB4, NUP98, VPS26A, TNPO1, SPSB4, ARHGEF38, THAP5, SPI1, CHD8, DPH7, MRPS21, DDX23, SPAG8, MTERF1, PACRGL, CLDN4, MOK,
COA3, COL6A4P1, EIF2B4, EXOSC8, GPR160, COMMD4, IFI30, PMS1, CCDC88A, NAGPA, RNF135, ST3GAL5, IFT43, BPNT2, SLC16A11, FKBPL, CDKAL1, CYP27A1, YTHDF2, USP30, CENPO, PRAME, DTL, PPP2R5B, GATB,
IARS2, LITATS1, RNF150, PTPMT1, CEBPZ, STX18, MRPL9, TRIL, RBMS2, KRT8, NTHL1, LTN1, RNF122, AIMP1, SRSF2, PSIP1, ZBBX, SELENOT, SNHG12, MED8, CDK4, VPS37B, TPST1, SLC9D1, CCDC121,
NECTIN4, ZNF530, CCDC126, RIC8A, CPNE1, SDHAF1, GFM1, IRF1, ZC3H7B, MIR367, CDC42EP3, SLC29A1, PKNOX2, SCFD1, ZNF160, UBR5, ADM, ATAD2, NDUFB10, ACCSL, INSYN2B, EHD3, MBD6, SUPT6H, KLLN,
INTS5, DUS2, GRIA1, ZNF227, OXR1, AZIN1, ZCCHC7, DIRC3, ARMC3, TTC31, EIF4G1, PRKDC, CDC37L1, LRRC59, GPX8, TPPP3, PXT1, KLC2, SLITRK6, PPWD1, LIMA1, LUZP1, PTPN9, CCDC138, GRSF1,
ATG14, POLD4, RPS20, FIG4, NEIL2, ZNF385A, COMMD1, BCLAF1, VPS13B, ST7-AS1, TMEM59, FOSL1, ZNF547, TOB2, HDGF, PTPRK, SCAMP1, POLR1H, NR2E1, ACTR10, PCNP, PAFAH1B1, TYW5, MORF4L2, DBT,
TIMM17B, CHSY1, PXDNL, TEFM, CRK, EPM2AIP1, JUN, GALNT14, NES, CLCN7, DNMT1, ANKRD39, MAPK6, SYNGR4, ORC6, OVCA2, ARB2A, ZNF408, HES4, RFX1, SLC35G1, AKR1A1, MYOCD, RANBP6, YIPF6,
ZBTB40, CHMP5, NOM1, NMI, OXA1L, TAF4B, GET1, NOL8, AP4E1, DDX59, CDC73, KIF16B, RHOB, TAGLN, TTC23, SH3BGR, METTL3, PHYKPL, DNAI1, BIRC3, PIAS3, PPM1K, RBM26-AS1, NFATC2, ZMYM1,
HMSD, CELSR3, PDF, OAZ1, SMG8, TP53, DNAJC13, RING1, OIP5, PLPP6, NR4A3, BIN3, PDLIM3, ZNF607, FRMD6-AS1, IL17RB, ALG1, ZC3H13, KLHL8, ZKSCAN2, TMEM179B, RAB40C, MRPL39, MIR632, ATP6V0C,
HES1, RGS5, PCBD2, DNAI3, SGTB, C1QTNF2, FBXO43, CYB5R4, PPA2, PSMD13, AHCYL1, ELAC1, EXOSC10, EP300, DHDH, RETREG2, WSCD2, TNFRSF8, SCCPDH, CCNJ, MAN2C1, TSFM, THSD1P1, WDR48, GTPBP4,
ZNF777, CARS1, MCCC2, TIA1, APBA3, CUX1, KCTD16, CHD9, LAMTOR3, SERPINH1, HSD17B12, ANKRD44, WASHC2A, GPALPP1, PNN, ACTL6A, BORA, CIAO3, TATDN2, PTPN5, SNX17, PPP2R5A, ST6GALNAC5, AGAP2-AS1, SCN9A,
TM9SF2, ARMCX3, MFSD11, CALM2, GPATCH3, OCIAD1, DRG1, SURF6, TUT1, SEC14L2, ZNF821, GTF2B, PIGH, DHX38, NUBPL, IMMT, SLC12A5, ABCA15P, CAPNS1, MPV17, PSMG1, ALDOA, UBXN6, SIL1, CREM,
DYNLL1, MIR3193, UPRT, VMA12, TRMT1, MAFF, PREB, DNAJC19, SSTR1, DDX47, DNMT3A, N4BP2L1, CCDC137, SEPTIN7P2, DPH3, RAB13, NCDN, VGF, SETD6, NUP93, NFKB1, ZYX, NHP2, IRF9, ASH2L,
RMND1, ANKRD13C, EIF4EBP2, LYPD3, GAK, CDC42SE1, TOR1A, WASF1, FNBP1L, NRG2, NDST2, ATPAF2, HYAL2, ACOX1, COA5, MYB, NUP160, MRPL40, NELFA, EZH2, MAGT1, CDCA8, NUB1, G2E3, SMAD6,
TIPARP-AS1, IL10RA, DRC1, CHCHD1, ENPP5, GCC1, RNF144B, ZNF233, ZNF419, UFSP2, MED21, SF3A1, ABR, ZNF207, MDM2, POP7, AQP3, ARHGAP18, YBX3, RPP40, PAK5, INVS, TENT5B, CPSF4, MRPS33,
CHAF1A, PEX26, LYRM7, UCHL5, CAND1, DNALI1, PTPN18, ZNF576, ZCCHC4, STARD3NL, CLCC1, FLRT3, SNF8, PCLO, PRR14L, PDXDC1, SASS6, GET3, TSPAN31, ACAD9, ERMP1, HUS1, INTS1, KIAA1586, MAST1,
SOX4, CCT3, PABPC1, WDR53, CLTB, PROCR, RPUSD4, RPH3A, MED7, TLE4, DEPTOR, ZNF783, LIN7C, NCKIPSD, DELE1, RPL35, ZNF521, SHKBP1, ALG6, ADAT1, APEX1, COX8A, SGMS1, MAGOHB, UBE4B,
SUPT4H1, IRAG1-AS1, ARPC3, CSTF2, TNFRSF10B, ORMDL1, STYX, MAT2A, ZMAT1, MARCHF8, KIF5C, LDLRAP1, PLA2G6, MED30, HSD3B7, PCBP1, CYP4V2, GINS1, INTS10, LRCH3, SPOP, WFDC3, ERCC3, PLEKHA8, NT5DC3,
H2AC15, DAP, PCBP1-AS1, PRMT9, CHMP1A, FBXO40, BCL2L13, SLC35H1, RFC1, GART, XRCC4, SEMA3G, SGMS2, PFAS, SRRM3, PGBD1, PHF20L1, CCDC9, ARHGAP12, SAMHD1, AP2A2, TCF12, N4BP3, IFT20, COA4,
SLC22A5, API5, RPL14, ST20, APOE, ATG4D, REC8, SRRD, PLA2G15, GCC2, GTF2A2, XYLB, GPKOW, PTCD3, CTSA, AAAS, ZNF74, PAQR3, DNAJB2, AGTRAP, SRP54, HILPDA, TIPRL, SCRN2, GPN2,
LRRC8A, DMRTA1, EI24, BEX1, FBXO32, HM13, U2SURP, DSCAM, IFT172, SNHG6, KIF22, ZNF266, MRPS11, NCOA7, DENR, LNX2, E4F1, EPB41L5, DDIT4, NDUFB1, NELFB, NDUFB9, SKAP2, RLIM, OSGEP,
SFPQ, FOXO1, DHTKD1, PDCL, RNF144A, OS9, NFASC, TPI1, TXNRD1, ADGRV1, PTPN3, YTHDC2, FSTL4, RPUSD3, GRM3, MIR4522, AFF1, IKZF3, VWA8, UBL3, RAP2B, ACSF3, TLN1, TCP11L1, UBAC1,
CFAP74, ANKRD36BP2, CWC25, LMF1, GALNT2, TSC22D4, MET, CALHM4, NOB1, ZNF204P, SRGAP3, NFAT5, CAPN6, POMT1, CBX2, UBA2, GNB1L, GUSBP11, RERE, FSCN1, RPL37A, CDK5R1, MIR302C, CCDC40, SLC25A51,
SNORA50C, JPX, EMC3, MTHFD2L, PRPSAP2, PDZD7, STXBP2, GPAM, ABCG2, GPR39, CENPW, SYNCRIP, MIR564, HDX, KCTD21, SMYD4, ASNSD1, HAX1, MRPS31, NOL12, TTC17, KIF3A, MNAT1, AFF4, PPP1R3E,
ZNF418, MYO3A, AP5Z1, NF2, PRPF18, SNAPC2, ANP32B, HSPA9, ALG5, ZNF649, WDR89, MRPS30, PMVK, GSR, PLEKHF2, ZW10, RPGR, SWI5, ADPRS, WDR43, CCDC71, ALDH5A1, TATDN3, MIR3175, BIRC5,
RPL11, NUP188, MORN3, AKAP17A, MRPS17, NTRK3, DDX18, ATP10D, NCAPH2, GNPDA1, ADSS2, MRPS27, TUBA1C, TRIM59, CCDC61, FHIP2A, AGPS, IMP3, PRPF4, DNASE2, LYRM4, ACBD6, CXADR, KCNK5, DAB1,
GATAD1, WDR24, ZBTB11, EMG1, NR3C2, URB2, NIPA2, GNG13, CNPPD1, ZC3H10, RAD23B, SLC9A7, CHMP2A, QDPR, ZNF785, NOC4L, HNRNPH2, CITED2, TMEM39A, E2F8, DTNA, PFKFB2, ANKRD26, SCAF8, CA13,
DLEU2, FTL, ZNF622, CUL4A, PLPBP, CELF4, POFUT1, CERS2, TOPBP1, HERPUD2, ZNF490, LRSAM1, ACAA2, TMEM128, ZC3H8, OTP, RAB32, SLC75A1, MAK, BOLL, THOC5, PAN2, MORN2, TMEM215, E2F1,
PRPF6, TMEM41B, NOTCH3, ELAC2, TCF7L1, MEGF10, ATP1A1-AS1, NDUFV2, KCNJ5, AARS2, TSEN15, TRNAU1AP, MED12L, ATP2C2, RNF7, LUC7L, PTS, ATP6V0D1, UFD1, RDH14, TSN, NAE1, GPR176, RNF103, LAD1,
CCNE2, THADA, LRATD2, LRRC27, VSNL1, RARB, SAAL1, POLR2L, DPAGT1, EIF4G2, LRPAP1, H1-10, SREBF1, POLR2B, NT5DC1, YRDC, DHX40, PSMC3IP, FGD4, ZNF771, TFAP4, CTNNA1, DGCR6L, FAM114A2, CDNF,
GEMIN8P4, RAF1, RPL13, CD40, TOM1L1, POLR3B, XPNPEP1, TBC1D7, KLHL3, CPEB3, GCLC, PMPCA, PTGR1, CGB1, RUBCNL, RTN1, RAD50, DNAJC4, NHLRC1, NOL10, PIK3R4, ESCO1, PTPRJ, CPSF2, RCE1,
BFAR, MDFIC, HSD17B11, ZNF507, RPUSD2, HPS4, DNAJB9, SNAR-G2, SNHG11, HDDC3, RGP1, CYLD, ZDHHC1, SLC71A1, ZNF708, ZMAT4, ZBED8L, ZNF767P, HNRNPA2B1, ANKRD40, PRKAG1, ZNF512, RPL12, DDX19A, CTNNB1,
ADAMTSL3, TNFAIP1, ZNF593, TMEM229B, FAM53C, ZBTB17, HMGCLL1, SGO2, PTAFR, PFDN4, SLC25A46, ATP2B4, LY75, H2BC10, VPS33B, PHB2, RPRD1B, TTC14, RBM14-RBM4, TOMM22, TM9SF3, FBXL3, NUDCD2, OGDH, EIF2D,
MTG2, ZNF764, IRGQ, DHFR, XRN2, MINDY1, YWHAH, SYNPO2, UFL1, USP22, ZNF215, ARF5, PPP1R9A, PLAAT3, RAB34, COQ5, AP3B1, PIM2, RRN3, IFRD2, DNAJA3, RIT1, LMOD1, DCTN1, EMC9,
SLC25A3, CREG2, ARFGEF1, RNF216P1, IMPDH2, LETM2, LATS2, SLC9A8, RPS10-NUDT3, CCDC169-SOHLH2, KLF13, PSMB7, GTF2A1, RNU4ATAC, DCTN6, GAL3ST4, MIR152, RPS6, ERCC5, IQCE, TMEM186, MMUT, ENO2, TIMELESS, GYG1,
DCP1A, VTI1A, PRDM1, SNRNP25, POU2F3, ATP1A3, ARPC1A, PCID2, GTF2H1, CAPN5, SKA3, CES3, MAP1S, MMAA, SEZ6, GCNT2, LIMK2, ARFGEF2, ATP6V0A1, ZNF552, TMEM167A, ZBTB48, LMNA, MOB3B, MIR3188,
COPS7A, IFT25, EXO5, HIF1AN, KIF14, ZNF546, RBMS1, ZKSCAN8, CCDC85C, TST, CDK5RAP2, PLBD2, FIZ1, EIF3E, ZNF321P, SLC25A44, TET1, N4BP1, DYM, ZNF280D, NSRP1, MYBL2, RBM23, CFAP43, RPRM,
ZNF121, CLDN23, MIR17HG, TRAPPC11, FCF1, SEPTIN7, SEC23B, COG8, IST1, TXNL1, MED6, ATP2B2, NMUR1, UBAP1, KDM4D, DNAJC28, ZSCAN12, GPN3, BLOC1S1, IPO9, RPL18, ZNF90, DCTN5, C1S, COA8,
FAHD2A, PEPD, CALR, TP53INP1, ALDH2, PNMA1, UCHL1, BMS1P4, PIK3C3, L3MBTL1, PES1, NARS2, SPATA7, MAP1LC3B, LMTK2, ZDHHC4, ARSD, NUDT1, QRSL1, CREG1, AURKB, DTD1, UBE2H, VPS33A, C1D,
EED, SZT2, ZNF880, CCNP, SDHC, ZC3H11A, TLR6, SEMA3A, ZSCAN21, SREBF2, TWF1, AP1M2, RIPK4, CENPE, BPNT1, LRRC2, H2BC6, DNAJC11, RAB39B, ARFGAP2, ANKS6, TEP1, TBKBP1, CHIC1, PTEN,
ABHD13, EGF, TMEM41A, NSMCE4A, SLC12A7, TADA1, PRPF3, SBDS, IFT38, SMG5, CCDC57, FREM2, ACADVL, CALM1, ATG2B, CLSTN3, TRIM36, MMP17, CHMP3, FAN1, GLIPR1L2, BCAR1, IRAK3, SYTL1, MBD1,
MRPL35, LGALS3BP, B3GNT3, CDK10, INO80C, ZNF548, KRI1, ZFAND2B, CDCA7L, KLHL11, HAUS5, XTBD1, ZNF876P, PTX3, LAMP1, CNIH4, MLF2, CDC25B, ENO1-AS1, GNAL, NXPE3, FAM13B, DDX51, NSMCE2, RELT,
GPR87, LDLR, MED19, POLR1F, EIF1AD, KLC1, PHOSPHO2, AXIN2, NKAP, MKKS, KCTD2, PSEN1, SLC39A6, SNU13, LRRC1, ULK1, CERT1, PDIA3, POLR3C, AQR, HSPA8, RPL9, MRPS10, MRPS24, PDCD5,
EHD1, IDH2, UBLCP1, APTX, NFE2, MTHFR, DLD, DYDC1, MIR4453HG, ARRDC3, CTU2, CD164, AP2B1, HAUS3, MIR611, ZMYND12, MRPS25, CCDC152, RIDA, FAM225A, NDUFA2, UTP18, YPEL2, RGS2, LDHA,
ABCA17P, VTRNA1-1, CDH2, ESYT1, EDEM2, CAVIN1, HAPLN3, LZTFL1, ZNF432, EMC4, EPCAM, SLITRK1, FBXO34, SENP6, RIPK2, PKNOX1, TFAM, POLD1, RIC8B, NOL7, SYN3, SLC60A2, NABP2, NRM, SUMF1,
CDS2, AP1G1, PDE5A, DYNC2H1, LRRIQ3, ZNF687, PDCD4, NUFIP1, CENPH, LY75-CD302, TMEM161B, AHI1, TTC27, F2RL2, FBP1, ATP6V1G1, TRIM24, RBM12, COL14A1, NT5C2, PTPRS, RAD51C, POR, PIGP, CCAR2,
DEGS1, AGO1, ZNF331, SCAP, GUK1, ATOX1, SPAG5, MED9, GEM, INPP5B, SPG21, NCSTN, SMARCA5, ELOVL6, ANKK1, HSPA2, CD8A, TMEM98, RPL38, DUSP1, MIR1539, TRA2B, CIMAP1C, LRWD1, DRG2,
VPS11, PGK1, KRABD5, CCP110, CRX, NLE1, MOAP1, MIR1914, PCNX1, TTLL13, BCAS2, SKIL, EXD3, XRCC5, TPH2, PPP1R15B, STAT2, RP9P, POLD3, GNAO1, GPR37L1, ANKRD1, UBE2J1, ATG5, SLC25A30,
ZNF527, SSBP4, AIP, UBALD1, SLAIN1, HAAO, RSBN1, SNURF, XPO1, CASC2, PIGG, PPP2R2A, RPS21, SEPTIN6, FABP5, IPO7, AUH, SLC35E2B, CRLS1, NDUFA9, PLEKHB1, SERP1, OTUD7B, TP53INP2, TRAFD1,
NKIRAS1, AKT3, THUMPD3, MIR636, DPEP3, SNORD38B, TYRO3, ZNF493, SFT2D2, TMEM198, MRPL12, MECR, FANCE, TJP2, MIR4785, TLCD5, SCPEP1, HDAC1, ULK2, NUDT5, ZNF616, ZNF442, ATP5F1C, CSRNP2, SLC2A12,
PSMD3, ACTB, UBXN4, MAGOH, ATP5ME, FSIP1, SEC22B, NTS, ST7, COQ10A, DLX1, KCNH1, C1QL4, STYK1, RBM28, RBM14, TSPYL3, NPM3, SDAD1, UBE2G1, MMADHC, MOSPD2, ST6GALNAC3, ZNF491, LBX2,
PKN3, MPI, H4C11, CDT1, ERBB2, CD55, TIMP1, CSPP1, VASP, EEF2, EEF1A1, JAKMIP2, SBDSP1, KLF10, TBC1D13, TMEM14A, PLOD1, SPAG4, PALB2, BAD, NAA38, VPS28, KLHL12, TAGLN2, HSPG2,
ANKRD52, CKLF, MIR4707, SF3A3, STAG3L4, SIKE1, CFAP46, GUSB, MIR1208, TDG, TMEM170A, NIFK, ACTR2, FUCA1, MRPL3, LRAT, SMPD3, SPAG17, MRPL38, CDK1, HNRNPA1L2, ZNF384, LARS1, TMEM68, ZNRF2,
ADNP2, MBTPS2, GPR20, NAA20, KRTCAP3, USP3, AK9, RRP8, TRAP1, NPLOC4, JPT2, ALG2, PDS5A, MAPKAP1, ACADSB, NR1H2, NEAT1, FOXRED1, PSMA6, GATC, CSRP1, UCK1, GNL2, PLS1, ATP6V0B,
LHX2, WASHC2C, YJU2, PHIP, LNX1, ZNF445, AHI1-DT, DSTN, AP1S3, ORC5, MKRN2, TRIM28, MMP19, EIF2B3, ZNF667, ADAR, MRE11, ARMCX6, RNLS, DUSP5, THAP9, LYAR, ZBTB49, S100A10, NEGR1,
IFNGR1, APBB2, ATP6V1D, CDADC1, NOLC1, PRPSAP1, EPHB1, BUD13, DEPDC4, SECISBP2, NRAS, APPBP2, ZNF526, UBE2L3, KLHDC3, DCBLD2, ADAMTS15, POFUT2, KPNA1, OPA1, DNAJC27, ELOVL3, PAF1, FAS, BMP2K,
SCAMP3, DYNLT3, ATXN7L2, ORAI1, CHD6, HCG18, YIPF3, RPLP1, PEX12, HELLS, TOMM7, DIAPH1, ACTL6B, SLC66A2, CWF19L1, GDAP1, SMU1, KRABD4, ZNF276, NUAK2, ANK2, AP1M1, MFN1, GAA, RAD54L,
MDM4, TCEA1, WRAP53, IER3IP1, LAMTOR2, UBE2A, ANAPC2, SPRYD7, EFCAB11, FASTKD5, FEM1C, NUDT9, MRPL48, FBXO4, F2RL1, TPST2, STK26, RPL23AP7, CTIF, CENPL, EGR1, CCT6A, GLCCI1, REV3L, ALCAM,
PSMD11, SRBD1, EFCAB7, CNN3, XRRA1, RNF213, SURF4, BIRC2, PAK1, SLC35A1, SPOCK1, DXO, HAUS2, B4GALT7, LXN, RNF141, TGDS, SSNA1, GRHL3, DIDO1, GOLGB1, CCDC102B, SHPK, DCLK1, TAMM41,
CCDC81, RABL3, KIAA0040, DCUN1D5, HIRA, PRPS1, NLRX1, JADE1, C1QBP, GSTA4, MARCHF5, HSPA4, NEURL2, MRPL44, RARA, SYNGR3, ING1, ABI3BP, C1QTNF6, F5, RRS1, IRF2BPL, RPL36, GGCX, ANGPTL2,
MARCKSL1, PLEKHH2, TBC1D14, SEC13, ZNF271P, ADAT2, MRPS18C, TSC22D3, RPL27, DDX27, YTHDC1, PTGER2, USP36, VDAC3, GBA1, TMUB1, ZNHIT2, SIGIRR, GADD45GIP1, DDAH2, PNP, CSRP2, DDX21, FKBP2, CPSF1,
POLR1C, IFT56, ENTPD6, RNF216, SNX19, ALDOC, CREB1, FYCO1, SLC12A2-DT, HARS2, OGT, KAZN, ZNF837, MIR9-2HG, RB1, ZNF44, TMEM14C, HNRNPA3, GDI2, TENT2, MTIF2, RBM11, GPRASP3, GDAP1L1, SHCBP1,
TOR1B, TNFRSF19, DARS1, YKT6, SRSF10, ETF1, TAF15, RPL41, SLC46A3, USP39, GPC6, CKAP5, OPA3, SCAMP2, SLC38A6, ZC3HC1, MT1A, SMARCAL1, NPAT, CDKN3, WDR18, GAD2, BCS1L, MARCHF6, KPNA3,
NUP210L, MAML1, RFX5, TATDN1, NUDCD3, RPS7, LRRC8B, KCTD5, SNORD54, SAFB, NEU1, FANCL, CIPC, GLG1, FOS, SMYD5, MCPH1, MIGA1, KCTD11, RSBN1L, CALB1, LRRC8C-DT, SKP1, SNTB1, WT1-AS,
PYGO2, ZNF626, CAMK1, MLX, ACAD10, KDM4C, RPL7, PRPF40B, ST6GAL2, RPSA, ABHD6, TAB1, BDKRB2, ZNF582, FAM167A, ANKRD46, WBP4, TACO1, TARDBP, SENP2, DLX5, OCRL, ZNF273, TUBB2A, RIOK1,
LRRC46, LGR6, CAPN1, BRMS1L, CHCHD10, NDUFA11, CCDC169, DNAJC27-AS1, BRMS1, SLC52A2, MFN2, MATCAP2, POLR1A, NUP133, KCTD14, TSGA10IP, GIPC2, IQCB1, JUNB, OCIAD2, ZNF14, VPS53, FEM1B, RNF114, PYY,
RTKN2, CEP85, MFAP3, SETD7, BECN1, HINT2, ARFGAP1, DPH5, SF3B3, KCTD18, SYS1-DBNDD2, FBXW9, FBXO38, GBF1, CAMTA2, ARFGEF3, SNHG15, ABHD5, CNOT9, MAPK1IP1L, PSAPL1, GOLGA1, ELAVL4, CTC1, ANXA11,
BCRP2, TOMM20, SH2B1, PDGFRA, VDR, DSTYK, RABGEF1, R3HCC1, EPC2, IL11RA, RPE, GAS2L3, TENT5C, RBM18, SULT1C4, LAMP5, POC1A, ADGRL2, HEXB, KDELR2, MDP1, CLASP2, ERI1, CRTC2, FAM20B,
ARF4, CELF2
